# neurogenesis

Organism: Gallus gallus
Source: Gene Ontology annotations
Aspect: biological process
Further genes annotated only to more specific terms: 584
Evidence codes: IBA biological aspect of ancestor; IEA electronic annotation; IMP mutant phenotype

Generation of cells within the nervous system.

Genes annotated directly (1):
- FGF2 (fibroblast growth factor 2): involved in, IMP PMID:16916506; IBA

Genes annotated directly: involved in, IBA (30):
PRDM12, HAP1, FGF9, TACC2, FGF22, DAGLB, FGF10, FGF20, FGF19, TRAK1, FGF1, HTT, FGF16, BTBD3, FGF13, FGF12, CXCR4, DAGLA, FGF23, BTBD1, FGF6, BTBD6, FGF4, FGF8, BTBD2,
SNED1, TACC3, FGF3, A0A8V0XH48, TRAK2

Genes annotated directly: involved in, IEA (19):
- SLC1A1 (solute carrier family 1 member 1)
- C2H8ORF46 (chromosome 2 open reading frame, human C8orf46)
- ASCL1 (achaete-scute family bHLH transcription factor 1)
- NAV1 (neuron navigator 1)
- EPHB1 (EPH receptor B1)
- NAV3 (neuron navigator 3)
- NAV2 (neuron navigator 2)
- CACHD1 (cache domain containing 1)
- ROGDI (rogdi homolog)
- PCSK9 (proprotein convertase subtilisin/kexin type 9)
- CDK5RAP2 (CDK5 regulatory subunit associated protein 2)
- A0A8V0X885
- TBX2 (T-box transcription factor 2)
- LEMD2 (LEM domain containing 2)
- CHAC1 (ChaC glutathione specific gamma-glutamylcyclotransferase 1)
- NDUFS2 (NADH:ubiquinone oxidoreductase core subunit S2)
- FAT4 (FAT atypical cadherin 4)
- ERCC6 (ERCC excision repair 6, chromatin remodeling factor)
- CLN5 (ceroid-lipofuscinosis, neuronal 5)

Identifier: GO:0022008
Synonyms: nervous system cell generation
Parent terms: is a cell differentiation; part of nervous system development
Child terms with annotated genes: gliogenesis (77); generation of neurons (553)
